Disease: spondyloepimetaphyseal dysplasia, Isidor type
Species: Homo sapiens
Database: GenCC gene-disease validity submissions
Identifier: MONDO:0018254

Genes (1):
- RPL13 (ribosomal protein L13): supportive (autosomal dominant, Orphanet) PMID:31630789
